C1orf174
Homo sapiens, Harmonizome dataset Pathway Commons Protein-Protein Interactions

chromosome 1 open reading frame 174.  (NCBI Entrez Gene Database, 339448)

Link: http://www.ncbi.nlm.nih.gov/gene/339448
Set type: interacting protein
Association: protein-protein associations from low-throughput or high-throughput protein-protein interaction data
Measurement: association by data aggregation

Genes (8):
- SRPK2 (SRSF protein kinase 2)
- ELAVL1 (ELAV like RNA binding protein 1)
- KAT5 (lysine acetyltransferase 5)
- APP (amyloid beta precursor protein)
- COPS6 (COP9 signalosome subunit 6)
- EEF1G (eukaryotic translation elongation factor 1 gamma)
- TERF2IP (TERF2 interacting protein)
- GOLM1 (golgi membrane protein 1)
